Gene list: Autoimmune Arthritis
Species: Homo sapiens
Database: Harmonizome dataset DisGeNET Gene-Disease Associations
Link: https://www.disgenet.org/browser/0/1/0/C3160909
Set type: disease
Association: gene-disease associations curated from genetic association studies
Measurement: genetic association by data aggregation from genome-wide association and other genetic association studies

Genes (108):
HSPA4 TLR4 TNFRSF4 HMOX1 CCL25 IL2RA RCAN3 IL10 FGF2 SYK ZAP70 TLR9 RIPK1 VPREB1 IL6ST CCR6 TNFSF14 IDO2 ARHGAP35 TNFSF18 AIMP2 CRK NR4A1 IL1B FOXP3
GRAP2 NFKBIL1 HSPD1 PTPN2 LAIR1 IL1RN ITGAM CDC25B IL2 CD38 TNFAIP6 HSPA14 CPB2 CXCR5 SOAT1 STAT3 TNFRSF12A HOXC6 IL37 IL21 SEMA6A IL17A PLD1 TNF SMAD3
IFNG BAMBI LGALS9 IL23A MOK IL23R IL6 CCR9 CPN1 PADI4 CD40LG MAPK1 S1PR3 DHODH MALT1 IL21R HLA-DRB1 ISG20 CPB1 CRYGD GATA3 AHR FLT1 NOD2 MS4A1
GRK2 CD40 ENTPD1 NPNT RBM45 IL7 KRT20 CYBB TNFRSF14 SMAD7 FCER1G SSU72 VAV1 MSC TNFSF13B RNF19A AGER MAPK14 P2RX7 KLF4 UBASH3A LRPPRC FLT3 HLA-DOA AHSA1
PPP1R1A VCAM1 IL1A TNFRSF1B PECAM1 IL32 TLR2 POLDIP2
